Organism: Danio rerio
Source: FishEnrichr library Anatomy GeneRIF Predicted zscore
Set type: genes predicted for the term from their co-expression with genes already linked to it

Genes (39):
actc2 amotl2a angptl2b calb2b cav1 ccdc80 cdh2 cdkn1a dtnba dusp6 ehd1b foxc1b gpc4 hspb7 itgb1a kank2 kdm6bb ltbp3 mdka mustn1b mvp myh10 myo1cb myo1ea nppa
nppb osr1 plxnb2a.1 rock2a scarb2a smtnl2 sox4a stm sulf1 tbx5a tgfb3 wls yap1 zeb1b

Set: lens capsule
